Organism: Rattus norvegicus
Source: Gene Ontology annotations
Aspect: biological process
Evidence codes: IEA electronic annotation; ISO sequence orthology

Genes annotated directly (1):
- Abca3 (ATP binding cassette subfamily A member 3): involved in, IEA; ISO

GO term: positive regulation of protein homooligomerization
Any process that activates or increases the frequency, rate or extent of protein homooligomerization.
Identifier: GO:0032464
Synonyms: up regulation of protein homooligomerization; up-regulation of protein homooligomerization; upregulation of protein homooligomerization
Parent terms: is a positive regulation of protein oligomerization; is a regulation of protein homooligomerization
Regulates: positively regulates protein homooligomerization
